# GO0019897 extrinsic to plasma membrane

Organism: Homo sapiens
Source: miEAA, miRWalk GO mature

microRNAs (32):
hsa-miR-183-5p hsa-miR-374a-5p hsa-miR-92a-3p hsa-miR-142-3p hsa-miR-652-3p hsa-miR-192-5p hsa-miR-122-5p hsa-miR-193b-3p hsa-miR-29c-3p hsa-miR-124-3p hsa-miR-328-3p hsa-miR-26b-5p hsa-miR-101-3p hsa-miR-31-5p hsa-miR-484 hsa-miR-34a-5p hsa-miR-30c-5p hsa-miR-155-5p hsa-miR-125b-5p hsa-miR-149-5p hsa-miR-550a-3p hsa-miR-194-5p hsa-miR-27b-3p hsa-miR-423-5p hsa-miR-100-5p
hsa-miR-103a-3p hsa-miR-99a-5p hsa-miR-615-3p hsa-miR-335-5p hsa-miR-16-5p hsa-miR-375-3p hsa-miR-1-3p
